Organism: Rattus norvegicus
Source: Alliance of Genome Resources disease annotations
Evidence codes: IEA electronic annotation

Associated genes (1):
- Bmp4 (bone morphogenetic protein 4): marker via orthology, IEA based on BMP4 (Hsa)

Further genes annotated to more specific terms (5):
Chn1, Mafb, Sall4, Foxl2, Colec11

Disease: strabismus
A hyperopia that is characterized by eyes that do not properly align with each other when looking at an object.
Identifier: DOID:540
Synonyms: Comitant Strabismus; Convergent Comitant Strabismus; Noncomitant Strabismus; Phoria; phorias; squint
Parent terms: is a ocular motility disease; is a hyperopia
Child terms with annotated genes: 3MC syndrome 2 (1); Duane retraction syndrome (4)
